Disease: Primary pulmonary tuberculosis
Species: Homo sapiens
Database: Orphanet rare diseases and associated genes
Identifier: ORPHA:645814
Parent terms: is a Rare pulmonary disease; is a Tuberculosis

Associated genes (1):
- SLC11A1 (solute carrier family 11 member 1): major susceptibility factor, PMID:42163977
